Organism: Homo sapiens
Source: Enrichr library Rummagene transcription factors
Set type: gene sets mined from supplementary tables of open-access papers
Resource: https://rummagene.com/

Genes (277):
VWA1, CPT1A, SSX7, ZMYM5, CTHRC1, DHRS3, SVIL, SERPINH1, KDELR3, CDK6, DLX5, CHL1, SH3KBP1, ZBTB37, TBC1D4, SSX2B, NCK2, FZD7, CYTL1, NLGN1, ARAP3, GSN, ANK3, CD70, CNTN4,
DSTN, TPD52L1, NR4A2, CHD6, SSX1, SSX6P, CSGALNACT1, HMG20B, SHC4, LPAR6, IGF1, GGPS1, EMP1, LMCD1, BTBD3, PDS5B, VWA5A, TMSB4X, TFAP2B, NPAS2, ITM2C, SOBP, TSHZ1, SSX2, VSNL1,
SFTPC, TM4SF1, BCL6, SPRY1, AKT3, LRRC28, DIXDC1, MEF2A, CADPS, SORBS2, ARHGEF2, COL19A1, SPSB3, SNTB1, SOX10, TBX2, NCKAP5, MAP3K1, ERF, GDF15, KANK1, KLF9, PLEKHB1, MBNL2, SGK1,
SERPINE2, CLMN, PRRX1, UBE2L6, FOXC1, ZNF521, SOX2, INPP5F, TSC22D1, NDUFS2, MMP16, SPRY4, PIGT, SOX5, PITPNC1, LRAT, RHOJ, SV2A, CD36, HYAL2, RCAN1, GDPD1, PTGR3, PLP1, MAF,
SSX8P, GNAS, CTNNA1, SSX4, TRIM2, LEF1, MICAL3, WWTR1, RAB17, ZFP36L1, HLA-DMB, ROBO1, CDC42BPA, SOX13, CEMIP, PHACTR2, SASH1, PDGFB, ARNT2, SSX5, TANC1, RPS4X, LAMA4, POU3F2, NRP2,
ITGA3, ACTN4, EPHA3, RAB13, FN1, TNRC6B, NFAT5, PEMT, MCC, CPN1, PDGFA, LGI3, SSX9P, CADM1, SPRY2, TXNIP, TET1, YIPF4, HES1, PTPRZ1, SFT2D2, PCDH9, DUSP10, BCL9, AP1S2,
PTPRA, TNC, SSX4B, ZMYM2, CLN5, PRSS23, NFATC2, SDC2, EHD4, SRGAP2, PTOV1, HEXIM2, IRF2, TTLL1, ENAH, TIAM1, RNF125, MAML3, RNF111, H3-3A, TUBB2B, ZCCHC24, PMP2, DUSP6, PCDH7,
ABCA5, SPARC, ATP1A1, DUSP4, SCUBE3, FHDC1, POLR2A, BAMBI, DSP, IL11RA, DAAM2, MXI1, PCDH1, CALM1, TM9SF2, SNRPB2, SEL1L, HIVEP3, HMCN1, SOX6, TPT1, ALDH1A3, ZEB1, TRPM3, S100A10,
TULP4, H1-0, H3-5, TCF12, RNF24, TPM2, TPT1P8, LSAMP, MMP15, EGR3, ISYNA1, SDHC, FAP, RNF43, EGLN1, TIMP3, FAT1, GCHFR, ZMYND8, ICA1, MCAM, RAMP1, FMN1, HPCAL1, PYGB,
ARHGEF40, SSX3, JARID2, CD109, CTTNBP2, TMEM229B, SLC6A6, SFRP1, PMP22, EMP2, LRATD2, PLEC, MAP1A, GPC6, IGF2BP2, SOX4, FLRT3, DCAF8, PPT2, POGZ, TNFRSF19, TSHZ2, GALNT2, TGFA, ATP10B,
AGA, PMEPA1, AFAP1L2, ITGB8, SSH1, PCSK2, EDEM2, TMTC2, TMEM181, SCML4, FRMD6, ASB9, NDRG2, LPAR3, AHNAK, NCAM1, IRS2, FRMD4A, SECISBP2L, RARG, OTUD7B, CDH19, PREX1, ANKH, HAPLN1,
RASA3, CXXC5

Gene set: PMC9314667-Table 1.xlsx-Regulons-NFATC2 NFATC2
Study: PMC9314667
